Organism: Rattus norvegicus
Source: miEAA, GO Annotations indirect mature

microRNAs (2):
rno-miR-144-3p, rno-miR-451-5p

microRNA set: post-transcriptional gene silencing (GO:0016441)
